Organism: Mus musculus
Source: Enrichr library MGI Mammalian Phenotype 2017
Set type: genes associated with a phenotype

Genes (67):
Abca12, Abca3, Ada, Adra2b, Bpnt2, Celsr3, Cftr, Cxcr4, Cyld, Cyp1a2, Dhcr7, Dmrt2, Dock1, Dppa4, Ecel1, Egfr, Eln, Epas1, Fbxw8, Gad1, Grin1, Hck, Hells, Hmgb1, Hoxa5,
Hspa5, Igf1r, Kcnq2, Kdm6a, Kif5a, Lox, Lpcat1, Lpl, Lrp2, Lrp4, Ltbp4, Lyst, Man1a2, Mapk6, Mapk8ip3, Ndst1, Nfib, Nmnat2, Nr3c1, Oga, Pcnt, Pdgfa, Pdpn, Plagl1, Polb,
Prop1, Ptges3, Pth1r, Pthlh, Sc5d, Sftpb, Slc12a5, Slc5a3, Slit3, Stk40, Syne1, Tgfb2, Tgfb3, Th, Trps1, Tshz3, Vegfa

Gene list: MP:0001177 atelectasis
